Organism: Homo sapiens
Source: DSigDB
Evidence: Therapeutic Target Database

Inhibitor (5):
GABRA2, GABRA3, GABRA5, GABRB2, GABRG2

Compound: CHEMBL285783
